# fatty acid catabolic process

Organism: Sus scrofa
Source: Gene Ontology annotations
Aspect: biological process
Evidence codes: IBA biological aspect of ancestor; IEA electronic annotation; ISS sequence or structural similarity

The chemical reactions and pathways resulting in the breakdown of a fatty acid, any of the aliphatic monocarboxylic acids that can be liberated by hydrolysis from naturally occurring fats and oils. Fatty acids are predominantly straight-chain acids of 4 to 24 carbon atoms, which may be saturated or unsaturated; branched fatty acids and hydroxy fatty acids also occur, and very long chain acids of over 30 carbons are found in waxes.

Genes annotated directly (4):
- ACOT8 (acyl-CoA thioesterase 8): involved in, IBA
- FAAH (fatty acid amide hydrolase): involved in, IBA; IEA; ISS
- LPIN2 (lipin 2): involved in, IBA
- LPIN3 (lipin 3): involved in, IBA

Genes annotated directly: involved in, IEA (5):
- ACAD10 (acyl-CoA dehydrogenase family member 10)
- ACAD11 (acyl-CoA dehydrogenase family member 11)
- ACOX1 (acyl-CoA oxidase 1)
- DECR2 (2,4-dienoyl-CoA reductase 2)
- PCCB (propionyl-CoA carboxylase subunit beta)

Further genes annotated to more specific terms (46):
ABCD1, ABCD2, ABCD3, ABCD4, ABHD1, ABHD2, ABHD3, ACADL, ACADM, ACADS, ACADVL, ACOX2, ACOX3, ACOXL, ADTRP, AUH, BDH2, CES1, CHKB, CPT1A, CPT1B, CPT1C, CPT2, CROT, DECR1,
ECH1, ECHS1, ECI1, ECI2, EHHADH, ETFB, GCDH, GLYATL2, HACL1, HADH, HADHA, HADHB, HAO1, HSD17B10, HSD17B4, LOC100736962, MTLN, PCCA, PEX2, PHYH, PPARD

Identifier: GO:0009062
Synonyms: fatty acid breakdown; fatty acid catabolism; fatty acid degradation
Parent terms: is a fatty acid metabolic process; is a lipid catabolic process; is a monocarboxylic acid catabolic process
Child terms with annotated genes: fatty acid alpha-oxidation (3); fatty acid beta-oxidation (38); short-chain fatty acid catabolic process (5); long-chain fatty acid catabolic process (4); very long-chain fatty acid catabolic process (5); medium-chain fatty acid catabolic process (5); monounsaturated fatty acid catabolic process (1)
